GO term: positive regulation of ornithine catabolic process
Species: Bos taurus
Database: Gene Ontology annotations
Description: Any process that activates or increases the frequency, rate or extent of ornithine catabolic process.
Identifier: GO:1903268
Synonyms: positive regulation of ornithine breakdown; positive regulation of ornithine catabolism; positive regulation of ornithine degradation; up regulation of ornithine breakdown; up regulation of ornithine catabolic process; up regulation of ornithine catabolism
Parent terms: is a positive regulation of catabolic process; is a positive regulation of amino acid metabolic process; is a positive regulation of small molecule metabolic process; is a regulation of ornithine catabolic process
Regulates: positively regulates L-ornithine catabolic process
Aspect: biological process
Evidence codes: IEA electronic annotation

Genes annotated directly (1):
- HNF4A (hepatocyte nuclear factor 4 alpha): involved in, IEA
